Organism: Homo sapiens
Source: TargetScan Human 7.2
Method: predicted from conserved seed matches in 3' UTRs; 8mer sites are usually the strongest, then 7mer-m8 and 7mer-A1

Predicted targets whose best site is 3comp (2):
CACNB2 SMAD2

Predicted targets whose best site is 7mer-a1 (55):
- AC012215.1
- AGFG1 (ArfGAP with FG repeats 1)
- AMMECR1 (AMMECR nuclear protein 1)
- ANXA7 (annexin A7)
- CCND2 (cyclin D2)
- CDH2 (cadherin 2)
- CELF6 (CUGBP Elav-like family member 6)
- CLCN3 (Cl-/H+ antiporter 3)
- COQ10B (coenzyme Q10B)
- CPLX2 (complexin 2)
- EMC2 (ER membrane protein complex subunit 2)
- ESR1 (estrogen receptor 1)
- FAM110B (family with sequence similarity 110 member B)
- FBN1 (fibrillin 1)
- FGF10 (fibroblast growth factor 10)
- FNDC3B (fibronectin type III domain containing 3B)
- GABRB1 (gamma-aminobutyric acid type A receptor subunit beta1)
- HAP1 (huntingtin associated protein 1)
- HECW2 (HECT, C2 and WW domain containing E3 ubiquitin protein ligase 2)
- HNRNPA0 (heterogeneous nuclear ribonucleoprotein A0)
- IGF1 (insulin like growth factor 1)
- IRF2BP2 (interferon regulatory factor 2 binding protein 2)
- ITSN1 (intersectin 1)
- KCNG3 (potassium voltage-gated channel modifier subfamily G member 3)
- KIF2A (kinesin family member 2A)
- KPNA4 (karyopherin subunit alpha 4)
- LPGAT1 (lysophosphatidylglycerol acyltransferase 1)
- LPP (LIM domain containing preferred translocation partner in lipoma)
- LRP1B (LDL receptor related protein 1B)
- MAN2A1 (mannosidase alpha class 2A member 1)
- MFAP3L (microfibril associated protein 3 like)
- MRTFB (myocardin related transcription factor B)
- NFIA (nuclear factor I A)
- NFIB (nuclear factor I B)
- NOL4L (nucleolar protein 4 like)
- NRG3 (neuregulin 3)
- PALS2 (protein associated with LIN7 2, MAGUK p55 family member)
- PARG (poly(ADP-ribose) glycohydrolase)
- PLCB4 (phospholipase C beta 4)
- POU3F2 (POU class 3 homeobox 2)
- PPP3R1 (protein phosphatase 3 regulatory subunit B, alpha)
- PTCH1 (patched 1)
- RCAN2 (regulator of calcineurin 2)
- RIMKLA (ribosomal modification protein rimK like family member A)
- RUNX1T1 (RUNX1 partner transcriptional co-repressor 1)
- SAMD8 (sterile alpha motif domain containing 8)
- SBNO1 (strawberry notch homolog 1)
- SHISA9 (shisa family member 9)
- SLC17A6 (solute carrier family 17 member 6)
- SLC30A4 (solute carrier family 30 member 4)
- TRIO (trio Rho guanine nucleotide exchange factor)
- UNC5D (unc-5 netrin receptor D)
- VAPB (VAMP associated protein B and C)
- XPO1 (exportin 1)
- ZNF652 (zinc finger protein 652)

Predicted targets whose best site is 7mer-m8 (57):
AHSA2P, ARF4, ATXN7L1, BNIP3L, CA10, CAND1, CCSER1, CDKN1B, CEP170, CNGB3, CNR1, CXXC4, DCLK1, DIRAS2, ELAVL4, FGF2, FOXJ3, GAN, HECA, HGF, LDLRAD4, MAGI2, MB21D2, MEF2A, MEX3B,
MYO9A, NEGR1, NKX6-1, NOVA2, NUCKS1, OTUD4, PAPOLG, PARP8, PAX5, PHIP, RLIM, ROBO2, ROCK1, RPS6KA3, SDK2, SGSM1, SLC71A2, SLITRK1, SMC6, SRSF1, ST6GAL2, STK24, SYNGAP1, TENM1, TNKS,
TNPO1, TSHZ1, TXK, USP15, ZIC3, ZNF207, ZNF280C

Predicted targets whose best site is 8mer (109):
- AAK1 (AP2 associated kinase 1)
- ACTR3 (actin related protein 3)
- ADGRB3 (adhesion G protein-coupled receptor B3)
- ANKRD34A (ankyrin repeat domain 34A)
- AP3D1 (adaptor related protein complex 3 subunit delta 1)
- ATG7 (autophagy related 7)
- BACH2 (BACH transcriptional regulator 2)
- BLOC1S6 (biogenesis of lysosomal organelles complex 1 subunit 6)
- CACNB4 (calcium voltage-gated channel auxiliary subunit beta 4)
- CALML4 (calmodulin like 4)
- CAMK1D (calcium/calmodulin dependent protein kinase ID)
- CAT (catalase)
- CDIN1 (CDAN1 interacting nuclease 1)
- CEBPA (CCAAT enhancer binding protein alpha)
- CEP128 (centrosomal protein 128)
- CHD7 (chromodomain helicase DNA binding protein 7)
- CLOCK (clock circadian regulator)
- CREB1 (cAMP responsive element binding protein 1)
- CSMD1 (CUB and Sushi multiple domains 1)
- DAG1 (dystroglycan 1)
- DENND5B (DENN domain containing 5B)
- DICER1 (dicer 1, ribonuclease III)
- DMD (dystrophin)
- EBF3 (EBF transcription factor 3)
- EPC2 (enhancer of polycomb 2)
- EPHB2 (EPH receptor B2)
- ERG (ETS transcription factor ERG)
- FGF14 (fibroblast growth factor 14)
- FNDC3A (fibronectin type III domain containing 3A)
- FOXP2 (forkhead box P2)
- GDAP2 (ganglioside induced differentiation associated protein 2)
- GDF11 (growth differentiation factor 11)
- GPHN (gephyrin)
- GPR26 (G protein-coupled receptor 26)
- GUCY1A2 (guanylate cyclase 1 soluble subunit alpha 2)
- HAS2 (hyaluronan synthase 2)
- HCN1 (hyperpolarization activated cyclic nucleotide gated potassium channel 1)
- HMGA2 (high mobility group AT-hook 2)
- HNRNPA2B1 (heterogeneous nuclear ribonucleoprotein A2/B1)
- HSPA4L (heat shock protein family A (Hsp70) member 4 like)
- KCNA4 (potassium voltage-gated channel subfamily A member 4)
- KCNB1 (potassium voltage-gated channel subfamily B member 1)
- KCNJ6 (potassium inwardly rectifying channel subfamily J member 6)
- KCNQ5 (potassium voltage-gated channel subfamily Q member 5)
- KLF15 (KLF transcription factor 15)
- LIN7A (lin-7 cell polarity scaffold A)
- MAP1B (microtubule associated protein 1B)
- MARCHF1 (membrane associated ring-CH-type finger 1)
- MBD5 (methyl-CpG binding domain protein 5)
- MED4 (mediator complex subunit 4)
- MEF2C (myocyte enhancer factor 2C)
- METAP1 (methionyl aminopeptidase 1)
- MYEF2 (myelin expression factor 2)
- MYO5A (myosin VA)
- NAV3 (neuron navigator 3)
- NBEA (neurobeachin)
- NEMP2 (nuclear envelope integral membrane protein 2)
- NEUROD1 (neuronal differentiation 1)
- NFASC (neurofascin)
- NLGN1 (neuroligin 1)
- NOLC1 (nucleolar and coiled-body phosphoprotein 1)
- NPNT (nephronectin)
- NR6A1 (nuclear receptor subfamily 6 group A member 1)
- NRG1 (neuregulin 1)
- NRXN3 (neurexin 3)
- OSBPL6 (oxysterol binding protein like 6)
- OVOL1 (ovo like transcriptional repressor 1)
- P2RY1 (purinergic receptor P2Y1)
- PAX6 (paired box 6)
- PCDH17 (protocadherin 17)
- PHLPP1 (PH domain and leucine rich repeat protein phosphatase 1)
- PITPNA (phosphatidylinositol transfer protein alpha)
- PLD1 (phospholipase D1)
- PPTC7 (protein phosphatase targeting COQ7)
- PRDM16 (PR/SET domain 16)
- PTGR3 (prostaglandin reductase 3)
- PTHLH (parathyroid hormone like hormone)
- PTPRS (protein tyrosine phosphatase receptor type S)
- RAB10 (RAB10, member RAS oncogene family)
- RAB8A (RAB8A, member RAS oncogene family)
- RBAK (RB associated KRAB zinc finger)
- RCOR1 (REST corepressor 1)
- RIC1 (RIC1 partner of RAB6A GEF complex)
- SAMD4A (sterile alpha motif domain containing 4A)
- SETBP1 (SET binding protein 1)
- SHANK2 (SH3 and multiple ankyrin repeat domains 2)
- SLC35A3 (solute carrier family 35 member A3)
- SLC35F5 (solute carrier family 35 member F5)
- SLC49A4 (solute carrier family 49 member 4)
- STC1 (stanniocalcin 1)
- STK35 (serine/threonine kinase 35)
- STK38L (serine/threonine kinase 38 like)
- SYNJ1 (synaptojanin 1)
- TAOK3 (TAO kinase 3)
- TBC1D14 (TBC1 domain family member 14)
- TCF3 (transcription factor 3)
- TCF4 (transcription factor 4)
- TLCD4 (TLC domain containing 4)
- TMEM161B (transmembrane protein 161B)
- TNRC6A (trinucleotide repeat containing adaptor 6A)
- TNRC6B (trinucleotide repeat containing adaptor 6B)
- TNRC6C (trinucleotide repeat containing adaptor 6C)
- TOGARAM1 (TOG array regulator of axonemal microtubules 1)
- TP53INP1 (tumor protein p53 inducible nuclear protein 1)
- TRPS1 (transcriptional repressor GATA binding 1)
- USF3 (upstream transcription factor family member 3)
- WDFY3 (WD repeat and FYVE domain containing 3)
- YARS1 (tyrosyl-tRNA synthetase 1)
- YTHDF3 (YTH N6-methyladenosine RNA binding protein F3)

microRNA family: miR-190-5p
